# ZNF426 (zinc finger protein 426)

Organism: Homo sapiens
Source: ChEA3 tissue library, lung
Content: genes co-expressed with the factor in samples of this tissue

Co-expressed genes (300):
ZNF765, ZNF506, ZNF891, ZNF527, ZDHHC15, ZNF562, RP11-307A17.2, XKR4, PDE6A, CRYBB2P1, MGAT4C, ZNF493, CCDC90B, ZNF793, TBC1D32, ACBD7, ABRAXAS1, CYB5R5, TTC7B, ALG11, AC008565.1, RP11-111M22.2, KCNB1, ACOT11, KLHL33,
RPS6KA5, EYS, ZNF788P, CCDC122, MCF2L2, SLC35E3, GPALPP1, INO80C, GRIN2B, RP11-10O17.1, C4orf36, ASB3, ACSM2A, MTO1, GADL1, MYLK3, ZNF519, GTF2IP13, ZNF8, SERPINA10, GSG1, GABRG3, METTL21A, ZNF471, NANOG,
RP11-9J18.1, HTN1, RDH16, HINFP, PCDHA4, XKR9, TSSC2, ZNF850, MTRFR, GLIPR1L2, ZNF445, UNC80, KIR3DX1, ZNF200, CCDC125, OR4A14P, ZC3H11D, RP11-153M7.3, ZKSCAN3, ZSCAN30, FAM221A, RP1-76C18.1, ZNF26, AL023806.1, LDHAL6CP,
AC008072.1, HTRA4, LRRTM4, C4BPB, RP11-308D16.2, UTS2B, NIBAN3, MYO15A, RGMA, MED9, PGM5P2, RP11-526A4.1, ABCC9, CFAP69, ASPA, HNRNPA1P54, GYG2P1, L2HGDH, GNRHR2, EFCAB3, RP11-536C10.3, ZNF37BP, LCLAT1, TMEM212, RP5-1000K24.2,
WTIP, CLN5, EPPIN, LINC02898, DPY19L2P2, CA5A, ADCY2, SHC4, TMEM182, ZNF713, APOL4, ANKLE1, FAM228B, KCNV1, FBXO15, RP11-74M13.4, ZNF670-ZNF695, CCDC169, NXNL2, RP11-402K9.1, PPIP5K2, HERC2P8, RP11-192H23.4, ZNF844, PDE12,
HERC2P5, ADAMTSL3, TCAF2, RAD51D, CT476828.20, DUX4L26, NEGR1, ZNF429, ERVW-1, TECRL, A1BG, MROH7, OPHN1, PARP15, TCTN1, KIAA2012, SLC38A9, ZNF766, IGFL4, TRIM73, SULT1B1, DYNAP, ZBTB8B, HELB, CCDC30,
ATP10B, REDIC1, LIPG, SCART1, REXO1L1P, SLC22A25, ZNF667, CYSLTR1, CYB5R4, ACSM2B, C15orf40, CFAP92, FAM47E, AC008132.13, STK33, COL19A1, AP1M1, CYP46A1, BBS5, CECR7, CT476828.21, CT476828.5, SPTLC3, AP002962.1, INTU,
RP1L1, FGF13, KIAA1328, USP33, KPNA5, CYP3A5, LRRC57, CHP2, SSTR2, SLCO1A2, RASEF, OPRM1, RP11-47I22.4, SPATA6L, POTEC, ANKRD20A3P, KIF6, NOS1, LRTM3, TCEANC2, UGT8, AC073333.1, CRPPA, UNC13C, CAPS2,
MAB21L3, TBC1D8B, ABHD12B, GALR1, TCF23, PACRGL, PATE4, DUX4L19, ZNF480, ORC4, CES3, MIPOL1, ODF2L, TEX9, SRD5A1, FOXD4L5, FRRS1L, PUS7L, C5AR2, DNTTIP2, ATP9B, REV3L, CDH8, ZNF382, SSBP2,
KCNMB1, FSIP2, SPINK9, ABCA9, CFAP54, ZNF556, ZNF814, ACSF3, TMEM45A, C12orf60, ADH4, FAM241A, SLC27A5, WDPCP, AGO3, MYORG, BLOC1S6, CACNB4, ANKRD20A8P, CHST6, SFXN2, SEPTIN14, NPFFR1, EFCAB11, NUBPL,
TPH2, STK3, HTN3, PLEKHD1, RP11-484L7.2, FBXO24, KCNK6, ZNF675, CHST12, FERRY3, ZNF99, FBXO48, ZNF124, NAPG, FAM153B, EIF4E, PKD1L2, POU5F2, FTO, EFCAB6, ZNF557, GTF2IP7, RP11-646I6.3, ZNF555, CCDC144A,
HSD17B2, GPR82, RGSL1, ZNF264, HLA-L, RP11-226E21.4, RPL3L, SPP2, ZNF225, TCP10L3, B4GALNT2, FRK, USH2A, PGBD2, HYKK, TYRO3, NOPCHAP1, HHLA1, C2orf81, SKINT1L, NAV3, USP17L11, DNAH8, C2CD3, CEP43
